Organism: Caenorhabditis elegans
Source: Alliance of Genome Resources disease annotations
Evidence codes: IEA electronic annotation

Associated genes (6):
- cdc-25.4 (M-phase inducer phosphatase): marker via orthology, IEA based on CDC25B (Hsa), CDC25C (Hsa); IEA based on CDC25A (Hsa)
- cdc-25.1 (M-phase inducer phosphatase cdc-25.1): marker via orthology, IEA based on CDC25B (Hsa), CDC25C (Hsa); IEA based on CDC25A (Hsa)
- par-5 (14-3-3 domain-containing protein;14-3-3-like protein 1): implicated via orthology, IEA based on SFN (Hsa)
- ftt-2 (14-3-3 domain-containing protein;14-3-3-like protein 2): implicated via orthology, IEA based on SFN (Hsa)
- cdc-25.2 (M-phase inducer phosphatase;M-phase inducer phosphatase cdc-25.2): marker via orthology, IEA based on CDC25B (Hsa)
- cdc-25.3 (M-phase inducer phosphatase cdc-25.3): marker via orthology, IEA based on CDC25A (Hsa); IEA based on CDC25C (Hsa)

Disease: vulva squamous cell carcinoma
A vulva carcinoma and has material basis in squamous cells and is located in the epidermis of the vulvar tissue.
Identifier: DOID:2101
Synonyms: squamous cell carcinoma of vulva; vulvar epidermoid carcinoma; vulvar squamous cell carcinoma
Parent terms: is a vulva carcinoma; is a squamous cell carcinoma
